GO term: tRNA binding
Species: Gallus gallus
Database: Gene Ontology annotations
Description: Binding to a transfer RNA.
Identifier: GO:0000049
Parent terms: is a RNA binding
Child terms with annotated genes: methionyl-initiator methionine tRNA binding (1)
Aspect: molecular function
Evidence codes: IBA biological aspect of ancestor; IEA electronic annotation; ISS sequence or structural similarity

Genes annotated directly (5):
- EIF2A (eukaryotic translation initiation factor 2A): enables, IEA; ISS
- EIF2S3 (eukaryotic translation initiation factor 2 subunit gamma): contributes to, IBA | enables, IEA
- TYW5 (tRNA-yW synthesizing protein 5): enables, IBA; IEA; ISS
- XPOT (exportin for tRNA): enables, IEA; IBA
- CARS (cysteinyl-tRNA synthetase): enables, ISS

Genes annotated directly: enables, IBA; IEA (8):
- ALKBH8 (alkB homolog 8, tRNA methyltransferase)
- PTCD1 (pentatricopeptide repeat domain 1)
- DALRD3 (DALR anticodon binding domain containing 3)
- SEPSECS (Sep (O-phosphoserine) tRNA:Sec (selenocysteine) tRNA synthase)
- TRNT1 (tRNA nucleotidyl transferase 1)
- TRMT10C (tRNA methyltransferase 10C, mitochondrial RNase P subunit)
- PSTK (phosphoseryl-tRNA kinase)
- TRMT10A (tRNA methyltransferase 10A)

Genes annotated directly: enables, IEA (26):
DUS2 RPUSD4 FARSA MTRES1 SSB A0A8V0XGA7 TERT EIF5B YARS EEFSEC GTSF1 XPO5 ALKBH1 AIMP1 FARS2 YARS2 EEF1A1 TRMT11 TRMT1L CTU2 MTRFR PUS1 EARS2 IARS2 IARS
IGHMBP2

Genes annotated directly: enables, IBA (9):
- CHST4 (carbohydrate sulfotransferase 4)
- IKBKAP (inhibitor of kappa light polypeptide gene enhancer in B-cells, kinase complex-associated protein)
- LOC112532301 (SUA5 domain-containing protein)
- NEMF (nuclear export mediator factor)
- SARS1 (seryl-tRNA synthetase 1)
- SARS2 (seryl-tRNA synthetase 2, mitochondrial)
- TRMT10B (tRNA methyltransferase 10B)
- TRNAU1AP (tRNA selenocysteine 1 associated protein 1)
- YRDC (yrdC N6-threonylcarbamoyltransferase domain containing)
